Organism: Danio rerio
Source: FishEnrichr library GO Biological Process GeneRIF Predicted zscore
Set type: genes predicted for the term from their co-expression with genes already linked to it

Genes (84):
amotl2a tmem88a gas6 myh10 notch1b erg slit3 flt4 vgll4b rps19 efnb2b hoxc9a kdrl frem1b plod1a sox7 meis1b esama col4a5 foxc1b klf6a her2 egfl7 cdh2 hlx1
etsrp rpl22 col18a1a cldn5a smad1 col2a1b ewsr1a rpl36 fzd2 hey2 ackr3b hoxb8a epha4a tpm4a ldb3a cav3 foxc1a robo4 yap1 acvrl1 jam3b s1pr1 mcamb cdh5 kdr
flt1 naca hes1 aqp1a.1 alcama heg1 chrnd cav1 tie1 hgfa dusp6 ednraa dtnba msna hoxd4a zeb1b neurog1 dll4 rpl5a mdka aqp8a.1 eng meis3 ehd1b tnnt3a
ephb4b kank3 crip2 gadd45ab rpl22l1 stab2 sox18 dlc gbx2

Gene set: angioblast cell migration (GO:0035476)
